Organism: Mus musculus
Source: miEAA, miRWalk GO mature

microRNAs (1):
mmu-miR-134-5p

microRNA set: GO0032233 positive regulation of actin filament bundle assembly
